Disease: primary ciliary dyskinesia 22
Species: Rattus norvegicus
Database: Rat Genome Database disease ontology annotations
Description: A primary ciliary dyskinesia that is characterized by autosomal recessive inheritance with outer and inner dynein arm defect, recurrent respiratory infections, persistent rhinosinusitis, otitis media, chronic cough, variable presence of situs abnormalities, and has material basis in homozygous or compound heterozygous mutation in the ZMYND10 gene on chromosome 3p21.
Identifier: DOID:0110597
Synonyms: CILD22; primary ciliary dyskinesia 22, with or without situs inversus; ZMYND10-RELATED CONDITION
Parent terms: is a primary ciliary dyskinesia
Evidence codes: ISO sequence orthology; ISS sequence or structural similarity

Genes annotated directly (2):
- Zmynd10 (zinc finger, MYND-type containing 10): ISO from OMIM; ISO from ClinVar PMID:23891469; ISS from MouseDO
- Dnah11 (dynein, axonemal, heavy chain 11): ISO from ClinVar PMID:25741868
